# Embryonic stem cell, Brain, Medulloblastoma

Organism: Homo sapiens
Source: CellMarker 2.0
Tissue: Brain
Condition: Medulloblastoma

Marker genes (1):
- SOX2 (SRY-box transcription factor 2): review (PMID 31813451)

Cell Ontology: CL:0002322
Papers: Probing Medulloblastoma Initiation at the Single-Cell Level. Trends in cancer 2019 (PMID 31813451)
